Organism: Homo sapiens
Source: GenCC gene-disease validity submissions

Genes (1):
- RPS19 (ribosomal protein S19): definitive (autosomal dominant, Ambry Genetics); strong (autosomal dominant, Labcorp Genetics (formerly Invitae)) PMID:603474 PMID:20960466; strong (autosomal dominant, PanelApp Australia) PMID:9988267 PMID:10590074; definitive (autosomal dominant, G2P)

Disease: Diamond-Blackfan anemia 1
Identifier: MONDO:0007110
